Organism: Homo sapiens
Source: DSigDB
Evidence: text mining of abstracts

Genes named with it (3):
- HTR2A (5-hydroxytryptamine receptor 2A): PMID 23678596, 24399453, 24491429, 23766647, 24164459
- HTR4 (5-hydroxytryptamine receptor 4): PMID 24491429, 23538066, 23538066, 23766647, 24137114, 24137114
- PRL (prolactin): PMID 23422369, 24201238, 20661022, 24399453, 20030420, 23766647

Compound: Blonanserin
